Pathway: Ramipril Action Pathway
Species: Rattus norvegicus
Database: SMPDB, Enrichment Map gene sets
Identifier: SMP0000154
Note: members projected from human orthologs

Genes (3):
- Ace (angiotensin I converting enzyme)
- Agt (angiotensinogen)
- Ren (renin)
